Organism: Mus musculus (genes given as human orthologs)
Source: Harmonizome dataset Allen Brain Atlas Adult Mouse Brain Tissue Gene Expression Profiles
Set type: tissue
Association: gene-tissue associations by differential expression of gene across tissues
Measurement: gene expression by in situ hybridization

High expression (1479):
IST1, DLGAP4, AFG2A, SRSF2, DCX, SOX4, TSHZ1, ANKFN1, TCP11L2, PLEKHA1, SNX7, RASA3, AKAP8L, CAPN6, SENP1, DLL1, FSCN3, GRB2, PCDHA7, IREB2, PBX3, ARX, ADAMTS19, HMGN1, ZNF704,
CDK12, PCDHGA10, PROKR2, AIG1, CHRNA10, SRRM4, INTS10, SIM2, TNPO1, IPO13, KDM6B, IGSF3, PCDHA10, CCDC88A, RASA2, MACROD2, PCDHA9, GPSM1, CACNA1H, UHRF2, SERINC5, EML5, METAP1D, SYNPR, EIF4A1,
PTPRO, PIK3CB, MAP6D1, APC, SBF2, RASA1, ZNF202, TEX38, PLEKHA2, CPNE4, H2AC25, FOXN4, DNMT1, TET1, PANX1, SMARCAL1, STKLD1, RAC2, TOP2B, PPM1E, HNRNPR, FOS, SCGN, LCA5, LUC7L3,
NFXL1, STOX2, NRIP3, SLC12A6, SOX9, H2BC4, GID4, SMARCAD1, DPP10, CACNA1D, CPA6, UFL1, PDLIM5, KCNB2, ZMIZ2, LRP8, URM1, SP2, CACNG2, C11orf96, GAREM1, PLPPR5, SIPA1L1, EIF2AK4, SNAI3,
SMYD1, METTL2A, PHF6, NDNF, CTBS, SIAH2, CCDC57, FGF12, ZEB2, TMEM243, GAPT, RASSF8, PCDHGA9, TAFA3, KIF2B, EYA3, CACNG5, HNRNPH1, ANO6, RAP2A, RNF212, KCNH5, ABHD13, ABT1, NRROS,
ABL2, GPRC5B, CDIN1, HHEX, HCN3, GNG4, NAA25, AMIGO1, PPP1R16B, STX1B, OSBP, BTBD7, NTN3, GRIP2, ADAMTS5, BATF2, GRIA2, CETN1, TMEM35A, HUWE1, PCDHB8, ZNF3, C8A, KIF26A, LMNB2,
MED26, ZDHHC24, LARP7, ZNF146, RB1, CNTNAP3, NME8, CDK13, PTGES, ZNF516, CENPE, RAD17, KIF2A, WDFY1, DCLK2, SH3BP4, ADRA1A, GNA14, ANKRD23, NUP153, KANK3, RRAGD, ITGA6, DESI1, HACD2,
FAM171B, NUP107, ABR, MPP2, TJP1, REV1, SP8, CSDC2, MEIS2, BTG2, BPTF, GIGYF1, NUP93, PIWIL2, PLEKHA5, PAX2, MAP2K1, ACTL7A, MRPL57, YTHDC1, MAP7, SEMA6A, PHF3, CIMAP1C, BMP2K,
ZNF583, DPP6, SYNGAP1, TTYH3, LAMA3, PHF2, KMT2C, CAMK2B, PITPNM3, SLC12A9, CNNM4, CD22, MAN2C1, PPFIBP1, PPP3CC, LGR6, DLG2, SLC2A12, MCM7, TRIM24, B4GALT2, PROK2, GALNTL6, UBTF, C11orf24,
ISOC1, FDXACB1, GRAMD2A, BTAF1, MNT, SP3, FAM184A, SNRNP40, DSCAML1, CIC, BRMS1, LGR4, CDK2AP2, TLR1, PKHD1L1, SYT10, WDR19, LHX9, H1-3, RBM44, MALT1, STXBP6, IQCC, SLC9A9, ENDOV,
GRIP1, TMA7, USF2, MAEL, KHDRBS1, MAPKBP1, LCN6, PRRX1, KIAA0513, DDX6, PCBP3, INPP5J, DACT1, PTEN, SARNP, YES1, PSRC1, SFI1, DNASE1L2, TRIM33, ZNF287, MED13, PCDHGA1, SLC25A19, KDM6A,
STXBP3, TOB1, ARF5, ARID1A, CSNK1A1, WIZ, INHBA, INO80, ZEB1, TAS2R13, CNTLN, SALL1, CDKN1A, IGFBP1, GLIPR1L2, CNOT9, CLVS1, CELF2, ZNF335, SLC35G6, CRPPA, TAB1, ZNF799, CACNA1C, GARIN5B,
ZNF512B, QSOX2, CNN3, ARNT, ZNF827, JUP, CIB1, SNTG2, ERVFRD-1, ARFIP1, NMB, PTP4A1, HAT1, DNAH11, ITGA1, NUP214, GPR61, RBFOX2, AUTS2, PRP4K, TEPSIN, PCDHGA11, TADA3, ACIN1, TAF15,
FILIP1L, CDO1, PLCG1, C11orf52, UBE2E3, PAX6, CCDC33, RBM12B, RUSC1, CDCA2, KAT6A, ZBTB40, TCF12, SLFN12L, ACVR1, ZNRF1, HSF1, RUNX1T1, SYMPK, SERTAD4, KDM5B, CEP20, SEC14L2, PHC1, ACVR2B,
PSME4, GRM8, ADGRB1, GUCY2F, TSLIG3A, POLD3, MCL1, ATXN3, DMRT1, MAP3K1, TRIM6, HDAC5, UBA7, WDR20, JAK2, CAMSAP3, PLEKHH2, RAPGEFL1, IL1RAPL1, OXTR, CLCN1, ART1, POMT1, CPNE6, CD70,
MAZ, TGM6, CDK4, TMEM253, RSBN1, QRFP, ACKR2, VAV2, GLYCTK, GCNT1, USP6NL, RGR, CXXC1, GLCE, UBE2M, MKNK2, PPIC, CHST4, SCAMP2, CARNMT1, TMCO6, BAMBI, BRCC3, SFPQ, UBALD1,
IZUMO1R, MAMDC2, CD2, CNPY1, MAPKAPK3, PTPRK, SMAP1, KDM3A, TMEM39B, BCL11A, CLASP1, PPM1J, CDC6, RRM2B, ZSWIM9, HDAC9, PLAU, GP6, TBX19, ZFP1, SEMA3A, KCNK5, ANKRD42, PLEK, RNASEL,
HNRNPAB, NAT10, TNF, VSIG2, H2AC4, CNIH4, ZNF469, PLEKHM3, SRSF10, OPHN1, SFTPA1, C2CD5, FASTKD3, POLR3B, MBD6, GNAI1, NOCT, CCDC169, PLA2G2D, PCDHA6, AMELY, PRSS36, CEP89, ROBO2, CRB1,
CCNT2, PI16, PACSIN2, TASOR, SLC22A16, PNPLA1, ATP11C, TEX35, TBC1D22B, TRAFD1, SMARCE1, NFATC1, UBP1, GRIK5, TREM2, PLIN1, KIAA0753, CD19, PHF21A, HOXA10, CDC42EP3, GNRH1, TSLIG3B, CTBP2, ITSN2,
ZC3H11A, RAP1B, KCND1, ERAS, KLHL1, SEC14L1, HEPACAM2, B9D2, NPAS4, SEC24C, ANKLE2, INCENP, FOSB, KCNV1, DMRTC2, PRMT2IP, LRRC7, GTPBP1, SPATA46, MGA, CCDC121, SSPN, SP4, TNXB, MIDN,
PTPRN, YBX1, ALG8, ACAD10, VPS37B, CCSAP, CNTROB, CLN6, PIF1, MCM3AP, KCNJ3, PPP6R1, PROP1, GNAI3, PUSL1, DDX17, LRCH2, SCAP, PCDH20, CACNA1E, TNFAIP8, EVI5, EID2B, ZNF205, DCAKD,
DFFB, TNFRSF8, TLL2, FLVCR2, ITGAV, CEP170, ATP4B, PNRC1, ZP1, CDHR1, ZKSCAN3, PDE6H, STK40, EVI2B, TLR2, ACSM4, TTPAL, FXN, PTGR1, DPPA2, BRAT1, PATL1, RAB8A, HEYL, KLHL14,
HOXC8, NEIL1, KCNF1, MGME1, GLDC, MYBPHL, PURB, KLHL3, IFFO1, MATN3, HEMGN, GCFC2, LHFPL3, AGBL5, PEBP4, SMARCA4, FURIN, FAM20C, TPH1, DUSP14, EOMES, XRCC3, DLG1, CIAO2A, CASK,
C1QTNF4, EIF3E, MEX3D, PEX26, ZBTB38, CMIP, TIMM44, FMO3, IFT27, FCRLA, RHOBTB3, DLX6, TMEM131L, BLOC1S3, MYF6, MGMT, POLR2A, DMRTA1, NFATC2, PCED1A, ZNF236, INPPL1, ZMYM2, LGR5, PM20D1,
OTOP2, RAD51C, SCGB3A2, ASTE1, MCPH1, PAN3, BUB1B, IL1A, FEZ1, SLC10A6, TCFL5, BICRA, TIAM1, TRDN, SAFB2, NPFFR2, LOC102723899, TOB2, ATP6V1G3, KCNH3, SYNGR4, AASDHPPT, ZNF292, NR1I2, ACTR5,
PURG, NET1, TCHP, ZNF608, ANKRD29, SLF2, ATP2B4, NPHP1, NCOA5, DOT1L, BRINP2, RINT1, HOMER2, SNUPN, KLHL38, SOST, CEP85, DNAJB5, AMIGO2, ZDHHC13, PPP4R2, ZNF664, BCOR, XPO5, MMS19,
NSD2, CD300A, MSL1, BCLAF3, VPS9D1, TXNDC16, ZDHHC17, ATAD2, ELFN1, CLK4, GMEB2, PCDHB15, ZNF148, CNPPD1, FGF4, GRIK3, CDS1, ADCY8, TRIML1, TBX21, RADIL, PCDHB5, INSYN2A, PCDHA4, DNAL4,
PRIMPOL, MXD4, PRR16, FBXL14, STK38L, FST, WDR48, ING4, FABP6, TP63, NCAPG2, CHRM2, ZSCAN12, DTD2, COL6A1, CFAP69, EZH2, GSE1, GCDH, OTOA, ZNF276, SLCO5A1, OR10V1, TSPOAP1, ALG10,
ADAMTS7, NBEAL2, CLCA2, SSC5D, GPR141, KBTBD12, KYAT1, RIOX1, KY, PNISR, HBP1, HDAC4, JPH2, PPP1R26, SLC17A5, MAIP1, GAD1, OSBPL3, FAM135A, ZNF560, PCDHGA5, EPO, ZNF316, LPAR6, CARMIL1,
MS4A13, CHRNA3, CPA2, TEX2, VPS37D, MET, OOSP2, HPSE2, IL1RN, ZC3H4, UMOD, C2orf81, SIX2, SP7, LRBA, PRCP, UBE2D3, HNRNPC, PSTPIP1, ASIC4, VWC2L, TNKS2, IRF4, RHOQ, NR4A1,
PALM3, HTR2B, MXD3, PSORS1C2, COL24A1, FMN2, DUSP9, KLHL31, CXorf66, PUM2, PIK3IP1, PDE4DIP, EHD2, MS4A2, CNTNAP2, SALL3, RTBDN, RFC2, SFMBT1, LRRC55, SAG, OSMR, CCDC134, ZC3H7B, CHST14,
TCF23, IL6, DENND5B, PRR29, PPP1R3B, ZNF407, TRDMT1, PPT2, LRCH4, ZKSCAN5, OSGEPL1, CSNK2A1, ARHGEF11, KCNK9, TNFSF4, CBLL1, CLCN3, RNF216, ACTL6A, DCHS1, C17orf75, DGKB, CD200R1L, ZNF266, TXLNB,
GP1BA, SYT6, TRAPPC3L, OTOP1, SCN10A, NOP14, PI4K2B, GABRA5, TMEM91, SLC25A40, MED23, ABCA12, SLC1A3, CASC3, CHST11, GHDC, LATS1, RASL11B, PDLIM7, CCDC12, ZBTB12, NCOR2, TCOF1, HTR7, TGIF2,
KCNA10, ZFAT, VAMP3, FAM89A, GABRB3, SNX24, DLX2, CIMIP6, SYBU, CRMP1, CSGALNACT1, SYF2, CPM, POLR1F, LRRC30, POU3F4, CACNG4, MOB3C, RNF146, ITGB8, SMPX, HPSE, SEBOX, SOX12, AOC3,
CHD1, TOP1, CD177, KDELR2, EHF, PLCB2, ANKRD45, NUP85, LYG2, GLI1, ZFP36L2, PCDHGA4, PRKCA, CBLIF, ENTPD8, CD40LG, KLF11, ENY2, ACOT9, LEO1, ELF3, CAMK1, ZNF710, PFKP, BTG1,
SYVN1, RAB5B, RC3H1, BMPR1A, NUMA1, OIP5, BORCS8, RAB3B, PCIF1, ZNF286A, DYNLT2B, TNRC6B, HOXC13, TEX46, SH3BGRL2, DDX20, FASTKD2, PICK1, SNAPC2, ANAPC11, TENT4B, SOX6, MFGE8, EFCAB5, ADAM33,
NPR1, MAP7D1, SMC3, ZNF445, PRKG1, EDC4, PIGA, CCNA1, TMEM236, RBM20, GFY, A3GALT2, ZDHHC18, ST6GALNAC3, CBY1, CRHR1, PATJ, RLF, POGK, JAM2, CYP20A1, CMKLR1, ZNF646, NASP, LALBA,
SPMIP8, SUN1, HNRNPA2B1, LYPLAL1, CTDSP1, C1QTNF9B, ATXN7, CHMP2B, GDPD5, NKAP, PIM1, FSTL5, HIRA, SIK2, DMAC1, CHSY1, C3orf18, GOLGA1, BBS1, CRYBG1, LRP2, TRAT1, UBALD2, TRIM47, LOC728763,
BCL2L13, LIN7C, QKI, CEP295, SLC12A1, PCDHGA12, PLA2G5, PIP4K2A, SKIC3, LTBR, GZMH, CASP14, DPYSL3, ELFN2, C1orf52, SPATA31G1, ACBD5, FKRP, SPACA1, SCYL2, VIPR2, RAB11FIP4, SLC16A8, SPATA32, MYBL2,
ZBTB5, CDH1, XPA, NALF1, TP53BP2, TLNRD1, RMP64, RGS12, STARD6, KRT75, CTDSP2, ZNF322, GPRIN1, EGLN3, ZCCHC8, LRIF1, PHKA1, DUOXA2, KCNK7, SCFD2, AEBP2, PCDH10, C5orf47, ZNF32, BRPF3,
ZBTB43, OVCA2, GAPVD1, OTOS, PAK6, GBP5, BRF1, CHRNG, COL23A1, CACTIN, SYK, CARD6, REV3L, ZSWIM6, PYCR1, SREBF1, SYT17, KLHL30, ACR, TMEM81, CHTF8, INTS6, PENK, PALM, ULK1,
MAT2A, PIK3R3, C1QTNF12, SGCZ, ATN1, CGGBP1, GPANK1, LRR1, SEMA6C, DPP4, FGF8, GPATCH11, NUP88, GRIA4, CIRSR, TCAF1, SLX9, SNW1, EGR2, TSTD2, BEND7, MTA2, OTX1, CDH17, ZNF235,
MYORG, CLIP4, RBFOX1, CD37, BBIP1, STAT5B, MICALL1, MCUB, HS1BP3, SLC25A27, ANAPC1, E2F7, FAM163B, HEY2, CDC42SE2, ALOX5AP, A4GNT, HNRNPH3, TXNRD3, FIGLA, COX7A1, TSPAN15, PCF11, MORC2, LCLAT1,
SRSF7, TM7SF3, ARGLU1, ZNF513, LRRC63, CHD8, CPSF4, CACNA1G, PHIP, NCF4, NTRK2, EPC1, KCNJ4, SLC27A1, EDNRB, SAMD14, AP3D1, ASIC1, ZNF780A, DEPDC1, APOLD1, SERTAD3, SMARCD1, SPAG11B, TBPL1,
NAV1, STX6, TCF15, PER1, TLR7, RHCG, SHISA7, FKBP15, MTPAP, STEAP3, MYH4, SHKBP1, TRIM40, CACNB3, HIVEP2, ZNF668, PHC2, FXR2, ZNF462, TLCD3B, BMP10, KRT4, EFNA4, PGAP3, CASP3,
SPMIP10, CASP8AP2, FOXJ2, ARHGAP33, TMEM71, CABP2, HCN4, SHLD1, ATP10A, SLC22A3, AIP, PTPRZ1, CLDN4, PSIP1, RIPK1, SEMA3G, GLTPD2, BRD2, PRSS27, TMCO5A, C16orf46, ZFP57, NCBP3, PSCA, GSX1,
TMEM139, KLK9, NXPE4, DNM1, RASA4, NOBOX, TNNI3K, SLC7A8, RBM15, IL36B, NUMB, YPEL4, B3GALT1, SRGAP3, RAI2, ZC4H2, MORN4, GMIP, RAB19, ADGRF2P, NOTCH2, SPATA13, SGF29, FBXO43, LDHC,
PAPOLG, VCL, KCTD19, NMUR1, MED13L, DRC7, ARHGAP31, GADD45G, PRPSAP1, ZNF778, VAMP5, NPHS1, SOX30, PPP1R13B, CCNL1, NDST4, IGLON5, TIAL1, CYP27B1, VSIG4, MTMR3, PRDM4, EXOSC2, BNIP5, BARD1,
ZNF780B, GPC2, TBX6, CSMD3, TM7SF2, AP4E1, ELL3, DNAJC24, PAPLN, TNIK, TRPC4, NCOR1, ADGRG1, KNG1, ADARB2, NICN1, ANKRD34C, NUBPL, MBD4, PHF10, UNK, CNRIP1, LRFN3, FGD1, NUP133,
OR10P1, PKNOX1, XYLB, TERB2, DLX1, KCTD2, ABCB11, ATXN7L2, COMMD3-BMI1, ARG2, PAX1, NANOS1, NPM2, USP7, CALB2, RPSA, FBXL7, PTPDC1, PPP4R4, MITF, UBN2, FYB1, MYOG, MRPS5, SNX9,
PLP2, KLF3, UBASH3B, SULT2B1, RAMP2, DLGAP2, MAN1A1, ITGBL1, CREB1, EYA1, CEMIP2, PCDHA5, JAK1, ST8SIA2, CLCN7, ANGPTL1, SOX14, SPATA3, TMEM181, CXCL14, SYCE3, YIPF1, GRIN1, TMEM231, ARK2C,
WNK4, CDC42EP1, ZDHHC6, AADACL4, LIN54, RALB, TBL1X, E2F8, NAV2, LOC100506944, CLEC10A, NRG2, GSDMA, ORC4, HECTD4, SESTD1, SH3TC1, GREM1, SCUBE2, DRG1, MCMDC2, TNIP3, HNRNPM, NEUROD2, ZFTA,
CDHR2, SMAD4, NME7, MSL2, PPIL4, DDX19A, NECTIN1, PTDSS2, IRF2BPL, EVX1, BMP1, FAM50A, DGKI, CYP3A7, PARP6, OGFOD2, CCDC175, MARS2, ZNF777, ITCH, MAB21L3, BRWD1, ITIH1, DGKD, AQR,
ZMYND11, SPMIP9, CYTH1, CCR3, HMGXB4, ARHGAP6, AGAP2, LYSMD4, AZGP1, RYBP, C4orf17, GOLGA7B, FXYD5, POLE2, BRPF1, NUP98, USP43, GDNF, EHMT1, DEUP1, RNF223, CNOT4, DHX29, CDC42SE1, SIAH1,
STX2, SLC16A2, CEACAM19, SIRT4, CERS6, KCTD20, ERI2, CHRM1, RALGAPA2, ZBTB44, PHF14, LRRC2, SCUBE1, CENPB, DNMT3B, ZC2HC1A, KBTBD7, KCNQ1, GIT2, HERPUD2, ENDOU, IL20RB, H2BC17, NSG2, LIX1,
ZNF143, KDM5C, CSTF2T, BCL6, RBM3, BPIFB6, TMEM131, TREX1, NKAPL, DUSP5, GALNT4, TOMM40, TMEM9, CXCL17, SLC34A2, UBE2E2, PIP4K2C, QTGAL, CSNK1D, DPY19L1, ZCCHC24, HTRA3, TM6SF1, RNASE10, GABRA2,
CHIC2, XRCC1, LONRF3, PSPC1, TRIM17, TMEM151B, CES5A, FUT2, TSC2, CNOT11, PRCC, UBN1, GRM4, CKM, UBAP2, ZFP36L1, DHX40, TRIM8, GATAD2B, HDAC2, USP12, FYN, MRPS25, ATP10B, INTS14,
SLC4A4, TP53INP2, PPP1R3C, DIO3, TRPA1, BARHL2, SCN3B, DUS3L, SLC25A53, DCUN1D3, IBTK, ZBTB41, ZWILCH, DPEP2, STK10, KLF12, FANCB, RBPJL, FPR2, TXK, GCM1, HAS1, CDKN1B, PPARGC1B, FRS2,
SOX2, ACP3, PCDHGA8, UBD, HEXB, RAB11FIP3, ODAD3, APOM, MARK3, EBNA1BP2, ZBTB7C, ANKRD6, PCDHGB4, KRT6B, H1-2, GALNT7, SNAI1, SKA2, ARHGEF1, NREP, GPR20, CA11, SHC2, TLL1, EPHA3,
DOCK10, CHSY3, DPM1, TSACC

Low expression (150):
- NEXN (nexilin F-actin binding protein)
- NR3C1 (nuclear receptor subfamily 3 group C member 1)
- RNF115 (ring finger protein 115)
- RIPPLY3 (ripply transcriptional repressor 3)
- SMARCA2 (SWI/SNF related BAF chromatin remodeling complex subunit ATPase 2)
- NDN (necdin, MAGE family member)
- TRIM28 (tripartite motif containing 28)
- ADGRL2 (adhesion G protein-coupled receptor L2)
- HOXD9 (homeobox D9)
- ELMOD1 (ELMO domain containing 1)
- SCNN1G (sodium channel epithelial 1 subunit gamma)
- MCRIP2 (MAPK regulated corepressor interacting protein 2)
- CCL4 (C-C motif chemokine ligand 4)
- ADAMTS3 (ADAM metallopeptidase with thrombospondin type 1 motif 3)
- SYT13 (synaptotagmin 13)
- BMAL1 (basic helix-loop-helix ARNT like 1)
- IKZF1 (IKAROS family zinc finger 1)
- E2F6 (E2F transcription factor 6)
- ASPG (asparaginase)
- DBNL (drebrin like)
- DNAJB12 (DnaJ heat shock protein family (Hsp40) member B12)
- HGSNAT (heparan-alpha-glucosaminide N-acetyltransferase)
- ATP5IF1 (ATP synthase inhibitory factor subunit 1)
- NR1D1 (nuclear receptor subfamily 1 group D member 1)
- ZNF665 (zinc finger protein 665)
- PLIN5 (perilipin 5)
- GNPAT (glyceronephosphate O-acyltransferase)
- DGCR2 (DiGeorge syndrome critical region gene 2)
- NDUFC2 (NADH:ubiquinone oxidoreductase subunit C2)
- GBP2 (guanylate binding protein 2)
- FOXL1 (forkhead box L1)
- ACSL1 (acyl-CoA synthetase long chain family member 1)
- ADAMTS2 (ADAM metallopeptidase with thrombospondin type 1 motif 2)
- RNASE12 (ribonuclease A family member 12 (inactive))
- MPP1 (MAGUK p55 scaffold protein 1)
- NTRK1 (neurotrophic receptor tyrosine kinase 1)
- E2F1 (E2F transcription factor 1)
- CYP26B1 (cytochrome P450 family 26 subfamily B member 1)
- ETS1 (ETS proto-oncogene 1, transcription factor)
- PAFAH1B1 (platelet activating factor acetylhydrolase 1b regulatory subunit 1)
- EIF4A3 (eukaryotic translation initiation factor 4A3)
- INTS9 (integrator complex subunit 9)
- EMC2 (ER membrane protein complex subunit 2)
- YWHAB (tyrosine 3-monooxygenase/tryptophan 5-monooxygenase activation protein beta)
- ENTPD1 (ectonucleoside triphosphate diphosphohydrolase 1)
- WASHC1 (WASH complex subunit 1)
- SFN (stratifin)
- SEPTIN10 (septin 10)
- HSPB8 (heat shock protein family B (small) member 8)
- HMCES (5-hydroxymethylcytosine binding, ES cell specific)
- APMAP (adipocyte plasma membrane associated protein)
- ZSCAN22 (zinc finger and SCAN domain containing 22)
- PVALB (parvalbumin)
- MUS81 (MUS81 structure-specific endonuclease subunit)
- ARFGEF3 (ARFGEF family member 3)
- SERPING1 (serpin family G member 1)
- OMG (oligodendrocyte myelin glycoprotein)
- CHD2 (chromodomain helicase DNA binding protein 2)
- COX7A2L (cytochrome c oxidase subunit 7A2 like)
- TOMM34 (translocase of outer mitochondrial membrane 34)
- GAS1 (growth arrest specific 1)
- MEGF9 (multiple EGF like domains 9)
- AJUBA (ajuba LIM protein)
- ATP5MC3 (ATP synthase membrane subunit c locus 3)
- SLC25A11 (solute carrier family 25 member 11)
- HSPB7 (heat shock protein family B (small) member 7)
- DBP (D-box binding PAR bZIP transcription factor)
- HNF1B (HNF1 homeobox B)
- COL19A1 (collagen type XIX alpha 1 chain)
- TSPAN13 (tetraspanin 13)
- SLC35H1 (solute carrier family 35 member H1)
- EPHB4 (EPH receptor B4)
- SDK1 (sidekick cell adhesion molecule 1)
- ANKRD13D (ankyrin repeat domain 13D)
- SYNGR3 (synaptogyrin 3)
- CMTM4 (CKLF like MARVEL transmembrane domain containing 4)
- TAF13 (TATA-box binding protein associated factor 13)
- PTCHD3 (patched domain containing 3 (gene/pseudogene))
- ACTR2 (actin related protein 2)
- ACSM3 (acyl-CoA synthetase medium chain family member 3)
- NLRC4 (NLR family CARD domain containing 4)
- HOXC9 (homeobox C9)
- TNFRSF12A (TNF receptor superfamily member 12A)
- KLC2 (kinesin light chain 2)
- HAX1 (HCLS1 associated protein X-1)
- SST (somatostatin)
- CD1D (CD1d molecule)
- TRIM2 (tripartite motif containing 2)
- SLC35B2 (solute carrier family 35 member B2)
- OR7C2 (olfactory receptor family 7 subfamily C member 2)
- NLRC3 (NLR family CARD domain containing 3)
- KLF7 (KLF transcription factor 7)
- KIF1A (kinesin family member 1A)
- IER3 (immediate early response 3)
- FZR1 (fizzy and cell division cycle 20 related 1)
- TSC22D4 (TSC22 domain family member 4)
- SMPDL3B (sphingomyelin phosphodiesterase acid like 3B)
- AIRE (autoimmune regulator)
- DPY19L2 (dpy-19 like 2)
- PPA1 (inorganic pyrophosphatase 1)
- APLNR (apelin receptor)
- PRORP (protein only RNase P catalytic subunit)
- ANXA10 (annexin A10)
- GTF3C2 (general transcription factor IIIC subunit 2)
- CTSB (cathepsin B)
- ENTREP1 (endosomal transmembrane epsin interactor 1)
- PRXL2B (peroxiredoxin like 2B)
- NMRK2 (nicotinamide riboside kinase 2)
- MYO1C (myosin IC)
- SLC27A2 (solute carrier family 27 member 2)
- CIMAP2 (ciliary microtubule associated protein 2)
- TBCB (tubulin folding cofactor B)
- REEP5 (receptor accessory protein 5)
- MAPK10 (mitogen-activated protein kinase 10)
- B4GALT3 (beta-1,4-galactosyltransferase 3)
- HDAC8 (histone deacetylase 8)
- COPRS (coordinator of PRMT5 and differentiation stimulator)
- CYP4F8 (cytochrome P450 family 4 subfamily F member 8)
- MBLAC2 (metallo-beta-lactamase domain containing 2)
- MYRFL (myelin regulatory factor like)
- GNG13 (G protein subunit gamma 13)
- MKI67 (marker of proliferation Ki-67)
- GPR108 (G protein-coupled receptor 108)
- ABCA3 (ATP binding cassette subfamily A member 3)
- SIX1 (SIX homeobox 1)
- RHBDD1 (rhomboid domain containing 1)
- DAD1 (defender against cell death 1)
- GNB2 (G protein subunit beta 2)
- KCTD5 (potassium channel tetramerization domain containing 5)
- CRLF2 (cytokine receptor like factor 2)
- ATP9B (ATPase phospholipid transporting 9B)
- OR9A2 (olfactory receptor family 9 subfamily A member 2)
- ANKRD65 (ankyrin repeat domain 65)
- C10orf88 (chromosome 10 open reading frame 88)
- PDLIM2 (PDZ and LIM domain 2)
- NFKBIE (NFKB inhibitor epsilon)
- AK8 (adenylate kinase 8)
- TMED4 (transmembrane p24 trafficking protein 4)
- CCT8L2 (chaperonin containing TCP1 subunit 8 like 2)
- CREB3L3 (cAMP responsive element binding protein 3 like 3)
- STMN3 (stathmin 3)
- HAPLN4 (hyaluronan and proteoglycan link protein 4)
- SLBP (stem-loop histone mRNA binding protein)
- PIR (pirin)
- ADAMTS13 (ADAM metallopeptidase with thrombospondin type 1 motif 13)
- ZNF565 (zinc finger protein 565)
- DRC4 (dynein regulatory complex subunit 4)
- RPP40 (ribonuclease P/MRP subunit p40)
- ADCY9 (adenylate cyclase 9)
- PLAAT3 (phospholipase A and acyltransferase 3)

Gene list: periventricular stratum of AOB
